Organism: Danio rerio
Source: FishEnrichr library Anatomy GeneRIF Predicted zscore
Set type: genes predicted for the term from their co-expression with genes already linked to it

Genes (56):
- akap12b (A-kinase anchoring protein 12b)
- alcamb (activated leukocyte cell adhesion molecule b)
- apela (apelin receptor early endogenous ligand)
- atp2b1a (ATPase plasma membrane Ca2+ transporting 1a)
- bmp2b (bone morphogenetic protein 2b)
- brd2a (bromodomain containing 2a)
- ccnd1 (cyclin D1)
- cdx4 (caudal type homeobox 4)
- chd7 (chromodomain helicase DNA binding protein 7)
- ctcf (CCCTC-binding factor (zinc finger protein))
- cxcr4a (C-X-C motif chemokine receptor 4a)
- cyp26a1 (cytochrome P450 family 26 subfamily A member 1)
- ddx27 (DEAD-box helicase 27)
- ddx39ab (DExD-box helicase 39Ab)
- dvl2 (dishevelled segment polarity protein 2)
- etv4 (ETS variant transcription factor 4)
- eve1 (even-skipped-like1)
- fbl (fibrillarin rRNA 2'-O-methyltransferase)
- fgfr1a (fibroblast growth factor receptor 1a)
- foxi1 (forkhead box i1)
- fzd7b (frizzled class receptor 7b)
- gbx1 (gastrulation brain homeobox 1)
- gdf3 (growth differentiation factor 3)
- gpc4 (glypican 4)
- gsc (goosecoid)
- hdac1 (histone deacetylase 1)
- her1 (hairy-related 1)
- her5 (hairy-related 5)
- her7 (hairy and enhancer of split related-7)
- metap2b (methionyl aminopeptidase 2b)
- mych (myelocytomatosis oncogene homolog)
- pou5f3 (POU domain, class 5, transcription factor 3)
- rac1a (Rac family small GTPase 1a)
- rbmx (RNA binding motif protein X-linked)
- ruvbl1 (RuvB-like AAA ATPase 1)
- sae1 (SUMO1 activating enzyme subunit 1)
- sall4 (spalt-like transcription factor 4)
- sfrp1a (secreted frizzled-related protein 1a)
- smarca4a (SWI/SNF related BAF chromatin remodeling complex subunit ATPase 4a)
- smo (smoothened, frizzled class receptor)
- snai1a (snail family zinc finger 1a)
- snw1 (SNW domain containing 1)
- sox11a (SRY-box transcription factor 11a)
- sox11b (SRY-box transcription factor 11b)
- sox3 (SRY-box transcription factor 3)
- stm (starmaker)
- tbx16 (T-box transcription factor 16)
- tbxta (T-box transcription factor Ta)
- tdgf1 (teratocarcinoma-derived growth factor 1)
- tp53 (tumor protein p53)
- uhrf1 (ubiquitin-like with PHD and ring finger domains 1)
- vangl2 (VANGL planar cell polarity protein 2)
- vgll4l (vestigial like 4 like)
- vox (ventral homeobox)
- vrtn (vertebrae development associated)
- wnt8-2 (protein Wnt-8a ORF2)

Gene list: anterior lateral plate mesoderm
